Organism: Homo sapiens
Source: ChEA3 tissue library, hematopoietic
Content: genes co-expressed with the factor in samples of this tissue

Co-expressed genes (300):
EGFL6 KLHDC7B TNK1 RP11-361A21.3 PRR25 S100G RPS27P5 NDRG4 TRIM80P RP11-654E17.2 RBAK-RBAKDN BCAS2P2 RP11-831H9.11 RPL7AP12 CEPT1 RBAK PLA2G15 ACOT9 RPL39P40 ATP5MC1P5 SMCO1 C16orf86 PIGCP1 AC005363.9 TMEM17
WARS2 ALK RAB27B RAB4B-EGLN2 NAT8B MTND4LP5 SPHAR IL10RB TXNP1 CABLES1 AL365181.1 MBD4 FGF18 FUCA2 CD40 ELOA2 RP11-436J20.1 RP11-70F11.2 TLR1 RP11-1223D19.1 ARMH2 RP1-152L7.8 TENT4B GSTA10P GAPDHP2
C1DP2 RP11-350E12.5 RP11-449H3.2 ABHD10 MS4A15 TEKT5 RPL23 RP11-573G6.2 CNTN1 RP11-638L3.4 C1GALT1C1 OPTN AGO3 RP11-297B17.2 BPNT2 RPL37P4 HCFC1R1 GGACT CMBL HAUS4P1 RNASEL RP11-12N13.1 EIF4EP2 EGLN3 RP11-379F4.1
PLGLB1 ATP11C ZNF181 WDR82P1 RPS18 PPAT HOXB5 FAM30C GPN3 RP5-837I24.5 TMEM144 SEPTIN7P5 TAPBPL CYCSP34 RP11-432F4.2 MT-CYB AC073900.4 RPL7P1 RP5-1068B5.1 DCAF1 RP1-278E11.3 LRRC74BNL RP11-1221G12.2 PXT1 COG3
CTD-2192J16.15 JAKMIP2 RPL13AP25 RPSAP44 RP11-485M7.1 RPL7P6 CCN3 TRAV8-2 MRPS11 RPL13AP20 GARIN4 RP11-157D18.2 MGST2 NUP62CL NUDT1 RPL34 GLULP5 PLPBP HSPA8P9 RPS3AP26 TNFRSF10A RPL23P4 RPL7 RPL21P2 ACOT1
UBE2D1 RPS18P12 CSTF1 TSN RP11-36C20.1 POGLUT3 NMD3P1 CPNE3 RP11-10L12.2 TRIM60P11Y RPL7P23 RP4-607J2.1 RP11-272L13.2 RPL7P9 TCEAL2 AC010468.1 CC2D1B RPL15 ST13P3 WDR3 HIKESHI RPS3AP5 MED28P1 GPR161 MESTP4
AC002075.4 ZSCAN20 ZP3 AC092646.2 MRPS21 RPL5 RP11-359H18.2 XXBAC-B444P24.10 RP11-170M17.2 EEF1A1P14 AVPI1 RP11-191A15.2 ETHE1 GPHRA RPS3 PRKACB RPS3AP43 RPS7P10 PINX1 RPS8P6 RPL3 CH507-236L23.2 CH507-338C24.2 AC004920.2 ATG4C
EEF1A1P19 ZNF660 NRIP1 RPS3AP6 BEX2 RTL6 RP11-29O13.1 RPL7P28 C1QTNF3-AMACR CTD-2278B20.1 TRIM3 MDGA2 DPH6 NPM1P34 RP11-281J9.1 AC079250.1 ATRAID RPS23P2 RPS14 C2orf76 ZNF329 ASH2L SCAPER RP11-778D9.4 RPL23AP15
AC025750.5 HMGB3P22 EEF1A1P11 ANKRD36B LRRC75A GPRASP2 MALRD1 EEF1A1P12 PGBDF RPL12P42 RP11-424E7.5 RP11-353H3.1 RPL3P1 FABP5P1 ZNF90 MFAP4 RPL9P18 LDHAP1 KRT18P2 RP11-458F8.3 RPS3A SULT4A1 ZNF749 TXLNG GTPBP2
RPL12P14 ZFYVE21 RPL31P12 CTD-2515H24.1 RP11-10G12.1 SETBP1 FRG2B RGS11 C1QTNF9B AC016691.2 MTCO3P27 RPL7P44 TRO RPL3P7 FRG1JP RPS3AP49 MRPL39 HSP90AB3P RP11-753E22.2 RP11-889L3.1 CYCSP51 TNFSF4 RPS4XP22 ESD EEF1A1P13
RP11-730B22.1 ERAL1 OR1N2 ADGRG6 HSPE1P19 C14orf119 ATP5F1C RP11-493E3.2 AP000281.1 SERPING1 RP11-20O24.4 MED27 RP11-125O5.2 KRT18P60 ALPK2 LDHAP4 MRPL27 GTF3C6 RPL34P27 MECR RP5-1187M17.10 LANCL3 SYT1 OR1J4 DHX40P1
EEF1A1P9 RP11-705C15.2 DNAJC19 DHRSX ZNF886P SMIM26 MRPL16 THRB RP11-73B8.1 PCBD1 RPS4XP15 RP11-810O3.2 MCMDC2 YIPF3 SLC60A1 FAM30B ASB11 RP11-20O24.1 RP11-592N21.1 RP11-101O6.2 FKBP9 RPL9P8 DNA2 RPS3AP9 TOMM22P6

Transcription factor: ZNF32 (zinc finger protein 32)
